Organism: Caenorhabditis elegans
Source: WormBase development annotations

Genes expressed at this stage (16):
- ani-1 (Anillin-like protein 1): WBPaper00054817
- atx-2 (Ataxin-2 homolog;Sm domain-containing protein): WBPaper00050197
- dhc-1 (Dynein heavy chain, cytoplasmic): WBPaper00051553; WBPaper00052847
- dnc-1 (Dynactin subunit 1;Dynein associated protein domain-containing protein): WBPaper00003225
- gpa-16 (Guanine nucleotide-binding protein alpha-16 subunit): WBPaper00026807
- meg-3 (uncharacterized protein): WBPaper00046196
- mex-3 (Growth-regulating factor;K Homology domain-containing protein): WBPaper00002572
- nmy-2 (Myosin-11): WBPaper00054817
- nos-2 (Nanos-type domain-containing protein): WBPaper00003762
- oma-1 (CCCH-type zinc finger protein oma-1): WBPaper00005198; WBPaper00005930
- oma-2 (CCCH-type zinc finger protein oma-2): WBPaper00005198; WBPaper00005930
- pal-1 (Homeobox protein pal-1): WBPaper00002573
- par-3 (PDZ domain-containing protein;Partitioning defective protein 3): WBPaper00002346
- pkc-3 (Protein kinase C-like 3): WBPaper00003228; WBPaper00059266
- pod-1 (Coronin-7): WBPaper00003758
- tth-1 (Thymosin beta): WBPaper00023907

Genes expressed at this stage: WBPaper00037599 (6):
cah-5 cah-1 cah-4 cah-6 cah-2 cah-3

Life stage: 1-cell embryo Ce
Also called zygote. -50min till 0min of first cleavage at 20 Centigrade. Contains 1 cell.
Identifier: WBls:0000006
Synonyms: fertilized egg
Parent terms: is a occurrent; is a C. elegans life stage occurring during blastula embryo; part of blastula embryo Ce
